Organism: Homo sapiens
Source: Harmonizome dataset GO Molecular Function Annotations 2023
Set type: molecular function
Association: gene-molecular function associations from curated gene annotations
Measurement: association by literature curation

Genes (15):
- LRRC8A (leucine rich repeat containing 8 VRAC subunit A)
- SLC17A9 (solute carrier family 17 member 9)
- SLC19A1 (solute carrier family 19 member 1)
- SLC25A17 (solute carrier family 25 member 17)
- SLC25A23 (solute carrier family 25 member 23)
- SLC25A24 (solute carrier family 25 member 24)
- SLC25A25 (solute carrier family 25 member 25)
- SLC25A41 (solute carrier family 25 member 41)
- SLC25A42 (solute carrier family 25 member 42)
- SLC25A5 (solute carrier family 25 member 5)
- SLC25A51 (solute carrier family 25 member 51)
- SLC25A52 (solute carrier family 25 member 52)
- SLC25A53 (solute carrier family 25 member 53)
- SLC35B2 (solute carrier family 35 member B2)
- SLC35B3 (solute carrier family 35 member B3)

Gene list: adenine nucleotide transmembrane transporter activity
Catalysis of the transfer of adenine nucleotides (AMP, ADP, and ATP) from one side of the membrane to the other. (Gene Ontology, GO_0000295)
Link: http://amigo.geneontology.org/amigo/term/GO:0000295
